Organism: Homo sapiens
Source: miEAA, miRTarBase mature

microRNAs (16):
- hsa-miR-4520-3p
- hsa-miR-5011-3p
- hsa-miR-335-5p
- hsa-miR-532-3p
- hsa-miR-4666b
- hsa-miR-3167
- hsa-miR-1290
- hsa-miR-1246
- hsa-miR-490-5p
- hsa-miR-4301
- hsa-miR-876-5p
- hsa-miR-4520-2-3p
- hsa-miR-7850-5p
- hsa-miR-4529-3p
- hsa-miR-5580-3p
- hsa-miR-3156-3p

microRNA set: HTR7
